Disease: inflammatory bowel disease 19
Species: Rattus norvegicus
Database: Alliance of Genome Resources disease annotations
Description: An inflammatory bowel disease that has material basis in variation in the chromosome region 5q33.1.
Identifier: DOID:0110890
Synonyms: IBD19; inflammatory bowel disease (Crohn disease) 19
Parent terms: is a monogenic disease; is a inflammatory bowel disease
Evidence codes: IEA electronic annotation

Associated genes (2):
- Irgm (immunity-related GTPase M): implicated via orthology, IEA based on IRGM (Hsa)
- Igtp (interferon gamma induced GTPase): implicated via orthology, IEA based on IRGM (Hsa)
